Kinase: GRK3 (G protein-coupled receptor kinase 3)
Species: Homo sapiens
Database: KEA3, The Kinase Library library
Content: substrates predicted from peptide-array kinase motifs

Predicted substrates (689):
IRS1, CAST, ARHGAP9, OCLN, PAG1, BRMS1, EIF4G3, ADNP, PTK2, PEX14, PEX19, FBP2, PAF1, TFE3, ARID4A, GAP43, GIGYF2, GEMIN5, HNRNPDL, STIM2, HMGA2, MRPS27, HDAC1, WDR75, RFC1,
RANBP2, INTS1, TBX2, MAGED4, RFX3, EIPR1, ILF2, CDCA7L, RBBP6, SMARCC2, UTP18, RAPH1, ZNF24, NIN, GTF2I, CERS2, LDB1, OSTF1, CAVIN1, ANTXR1, PPP1R15B, CLGN, DKC1, MYBBP1A, HIRIP3,
MYBL2, SPARCL1, SRCAP, PDCD11, AZI2, NOLC1, SNRNP200, ZC3H18, FBXO9, SCG2, ISY1, RGPD2, KIDINS220, ZCRB1, SLC7A6OS, ANLN, ERCC5, KMT2D, HRC, DNTTIP2, VHL, STK3, GTF2A1, MRE11, SLF2,
SCAF8, SCN1A, THRAP3, UVSSA, MGA, RPLP1, TERF2, CPD, PAXBP1, ZRANB2, UBE2R2, MDN1, WDR44, LEO1, PNMA2, MIER1, SLC4A2, KDM4C, SHROOM2, FRMD3, PCLO, EIF4G1, SSRP1, NOP2, MTMR3,
NSFL1C, EIF3B, NEFL, BAZ2A, TPMT, SMARCA2, EEF1B2, NOL10, SMARCA4, JRKL, STIMATE, WWC2, LAT2, RGPD1, SNRNP70, POP1, TJP2, TOP2B, ANP32A, SNIP1, DYNC2I1, SPECC1L, FANCA, TMEM45A, PJA2,
RGPD3, KTI12, BUB1B, SLC12A4, MED1, BOD1L1, POR, SET, IPO8, FSIP1, GNL2, NOC2L, SNX19, POLR2M, DIS3L2, SSX1, RUBCN, NFAT5, NES, BAZ2B, PABPC1L2B, MCCC1, AREL1, CAMSAP1, MLPH,
EP400, IRAG2, KDM1A, SAP30BP, GCFC2, CHD6, SETD1B, ERBIN, BIVM-ERCC5, LRBA, RIPK4, INO80, DCTN1, HDGFL2, NBAS, PACSIN3, MYOM1, NFKBIA, SAXO6, NEK1, IRAG1, BSN, WASHC2C, SFSWAP, CEP170,
SHCBP1, TP53BP1, PHIP, ANAPC5, ATP6V0A2, MLXIP, PSEN2, ASMTL, SEL1L, MRTO4, ZBTB3, SLC9A5, GPN1, TMX4, NOA1, DPF3, PABPC1L2A, LCP2, SAFB, IFI16, PAX7, PWP2, IWS1, TXNDC17, CETN2,
HNF1B, VPS13B, XPC, DMTF1, MLH1, PHTF2, TFPT, PODXL2, SUDS3, EIF4EBP1, FGA, CHRM2, MECP2, DAPP1, SLC6A15, PHRF1, MTRES1, ZNF579, CC2D1A, NCAPD2, ANK2, PAPOLA, CHD9, ANXA2, ARID4B,
KDM2A, STK4, CENPU, YLPM1, NPHP1, UGDH, SVIL, TRIP12, CDC37L1, SCRIB, MYBPC1, CARMIL1, DEK, NOM1, POLR3GL, FKBP15, MAP1A, CLK3, CAVIN4, CAVIN2, RCOR1, RABL6, IFT38, BRF1, MCM3,
CALD1, STK26, FAN1, AFF4, G3BP1, XRCC1, TMEM115, TMX1, CCDC97, NAP1L4, MYLK, CAMSAP3, WBP11, KCNE5, DCAF8, AFAP1, CHM, ACSL4, SUPT16H, GPAM, DHX57, LMBRD1, EIF2B5, ALKBH5, CPLX1,
ANK3, FYB1, RRP1B, PTPN23, LARP1, NAPG, TRIM36, SKA3, TCEAL2, CLNS1A, TSR1, SAFB2, TBC1D2B, RELA, URI1, TCOF1, DDX55, SF3B2, CIC, CTR9, TSC1, KAT6A, INPPL1, TRMT112, NEO1,
KLHDC4, ATP5F1B, F5, NHS, SFN, PCNA, GOLGB1, STIMATE-MUSTN1, EXO1, FNBP1, TTC4, WDR3, APP, CMYA5, USP15, SF3A1, DBF4, KANSL2, PELP1, HP1BP3, HTATSF1, PES1, WDR43, RBM34, ANKLE2,
HPS5, POLR2E, PDXDC1, TICRR, ERCC6, ZNF697, RNF213, MAP1B, USP1, RPRD2, RMDN3, RIC8A, FSD2, EIF4G2, SEMA4C, TTF1, RREB1, PHF6, PALMD, TMEM51, SHTN1, WASF2, LIN37, ZC3H15, PPP1R12A,
MCM7, ERCC6L, PPP1R1B, AATF, CDK11A, UBR5, CREB1, RNF4, DNAJC2, CEP120, BOP1, FAM174C, EIF5, SLU7, FANCB, BMS1, SALL2, RPLP0, THOC5, SART1, SSX7, RSF1, GCOM1, ZEB1, NASP,
YBX3, MFAP1, LTV1, ANKRD11, KIZ, NRCAM, SSX2, CLUH, KIAA1328, SBF2, MIS18BP1, EIF5B, PPIP5K2, ZNF638, PRRC2A, PHF14, OSBPL10, TUBA1C, CHD4, ZC3H8, BRCA1, PLCH1, FAM177A1, SOX13, ZBTB7A,
HDAC2, PAX3, FAM13A, MLLT1, BCL6, RBM33, NECTIN3, TOP2A, CTDP1, CRAMP1, AHNAK2, RPL22L1, FAM174B, VGF, CENPT, AKAP12, RRM2B, TPR, MAPK1IP1L, BZW2, VAMP8, PDZD8, SEC61A1, PRPF3, PRH1,
VPS35L, NUCKS1, UBR4, SLC9A7, NEK3, TUBA1A, CHRAC1, CASZ1, ALMS1, HDAC6, ESF1, CLSPN, SNN, CEP43, SENP6, PAGR1, GAK, GOLIM4, HNRNPUL2, CEP170B, PPFIBP1, NOB1, RBM25, ZDBF2, PRKD3,
CASP8AP2, POGZ, FURIN, CLASP1, ZEB2, MAP2, GSE1, WASHC3, USP39, TCEAL5, CLIC1, KIF3A, CCDC138, PGRMC1, G3BP2, MPHOSPH10, RBPJ, SYNE2, PURB, SPTLC3, PRDM16, PCNP, MSL3, MIER3, FRA10AC1,
ARHGEF26, PJA1, TANK, FAM161A, LOC102724159, RRAD, TRPC3, FLVCR2, FTSJ3, DHX16, WDHD1, PPP1R7, ARHGEF12, SSX3, ERCC6L2, ANKHD1, NOL8, USP47, RIPK1, NCF1, BCL2L13, PRR12, KIF14, STRN4, TRRAP,
PBRM1, EHD2, IGFBP5, UTP20, IRS4, FRMD5, TUBA1B, WAPL, ATG2B, MSH6, CDC34, TYSND1, NKAP, TACC1, PHLDB2, PRH2, MDC1, CCDC82, BIRC6, UTP3, CLPX, SEC63, USP20, MIER2, NUP98,
CHRDL2, NEXN, SLC38A12, PRPF38A, FTO, SETD2, SNAPC5, PCM1, TOPBP1, HDAC5, TRIP4, FAM169A, BASP1, PLEKHG1, GRAMD2B, RBBP5, MAP4, OTUD4, PRKAA1, DENND2B, GTF3C1, LIG1, SKI, PHLDB1, DDX21,
OPTN, SF3A3, CADPS2, FIP1L1, STRN, NAP1L1, SPAG9, TFIP11, CENPF, IGF1R, NUPR1, ZNF106, POU2F1, RETREG2, C2CD2L, DMTN, PSMA3, RPS6KB2, EIF3CL, QSER1, KRI1, RGPD4, TUBB1, MBP, PRRT4,
CBL, NKX2-2, U2SURP, FBXO46, KPNA4, VTN, ARHGDIA, ANXA6, FANCD2, BZW1, LRRC66, NUCLEOLIN, PIK3R1, EZR, SEC62, RAB11FIP1, HS1BP3, SUPT6H, XRN1, PREX1, ZCWPW1, SMARCAD1, CLIC4, PDE4D, GPRASP2,
RABGAP1L, SCFD1, CPSF3, NEMF, NOL12, SPAG1, NIPBL, SERINC1, PDCL, SETD1A, RANBP3, SRRT, SMTNL2, ENTR1, RILP, ST13, SLC16A1, CNTROB, POP5, USP34, CLASP2, DPH2, RETREG3, OCRL, TAOK3,
USP14, EIF1AD, CDK11B, VCP, SYTL2, ATRX, SRRM1, MAPKBP1, UBE2O, ADCY9, RAD21, NRBP2, TCF3, MCRS1, CHD8, PRKDC, PIEZO2, CAMSAP2, ADRA2A, PGRMC2, NEBL, IKBKB, EIF3C, GLUD1, CA9,
USO1, CABIN1, NPM1, GGNBP2, TJP1, ZNF608, DYSF, SSX2B, XPO4, ERICH4, PRDM4, OSBPL3, PAM, TTN, APBA1, TUBB3, CEBPZ, OFD1, WASHC2A, ATG9A, TOR1AIP1, HSP90B1, GPATCH11, RTN2, MARCHF7,
SBF1, ZBTB35, PATJ, CHD3, RPLP2, NPM3, KDM2B, BTK, ZNF652, ATN1, TXLNG, MAGED4B, MYOM2, CRYBG1
